Organism: Homo sapiens
Source: Rat Genome Database disease ontology annotations
Evidence codes: EXP inferred from experiment; IAGP association of genotype and phenotype

Genes annotated directly (5):
- SCN3A (sodium voltage-gated channel alpha subunit 3): IAGP from ClinVar PMID:25741868
- CLCNKB (chloride voltage-gated channel Kb): IAGP from ClinVar PMID:20810575
- NPRL3 (NPR3 like, GATOR1 complex subunit): EXP from CTD; IAGP from ClinVar PMID:25741868; IAGP from ClinVar PMID:31440721
- DEPDC5 (DEP domain containing 5, GATOR1 subcomplex subunit): EXP from CTD PMID:23542697; IAGP from ClinVar; IAGP from OMIM; 16 more
- NPRL2 (NPR2 like, GATOR1 complex subunit): EXP from CTD

Disease: familial focal epilepsy with variable foci 1
A familial focal epilepsy with variable foci that is characterized by focal seizures arising from different cortical regions in different family members and that has material basis in heterozygous mutation in the DEPDC5 gene on chromosome 22q12.
Identifier: DOID:0081421
Synonyms: FFEVF1; partial epilepsy with variable foci
Parent terms: is a familial focal epilepsy with variable foci
